Organism: Homo sapiens
Source: Probes & Drugs

Targets (16):
- IMPA1 (inositol monophosphatase 1): biochemical pActivity 4.97
- PKM (pyruvate kinase M1/2): biochemical pActivity 4.7
- HSD17B10 (hydroxysteroid 17-beta dehydrogenase 10): biochemical pActivity 4.9
- PAX8 (paired box 8): cellular pActivity 4.98
- RTT109: biochemical pActivity 4.88
- ALDH1A1 (aldehyde dehydrogenase 1 family member A1): biochemical pActivity 5.75
- TIMM10 (translocase of inner mitochondrial membrane 10): biochemical pActivity 4.33
- LEF: biochemical pActivity 4.6
- RORC (RAR related orphan receptor C): biochemical pActivity 4.95
- FFP: biochemical pActivity 4.25
- TGR: biochemical pActivity 5.45
- MAPT (microtubule associated protein tau): biochemical pActivity 5.3
- NPSR1 (neuropeptide S receptor 1): biochemical pActivity 4.9
- TSHR (thyroid stimulating hormone receptor): biochemical pActivity 5.3
- HPGD (15-hydroxyprostaglandin dehydrogenase): biochemical pActivity 4.65
- HTT (huntingtin): biochemical pActivity 4.6

Compound: PD148183
